Organism: Homo sapiens
Source: Enrichr library Rare Diseases AutoRIF Gene Lists
Set type: genes associated with a disease
Resource: https://amp.pharm.mssm.edu/geneshot/

Genes (69):
- ACTA1 (actin alpha 1, skeletal muscle)
- ADA (adenosine deaminase)
- ALMS1 (ALMS1 centrosome and basal body associated protein)
- ALPL (alkaline phosphatase, biomineralization associated)
- ALS2 (alsin Rho guanine nucleotide exchange factor ALS2)
- AMT (aminomethyltransferase)
- ARSD (arylsulfatase D)
- ARX (aristaless related homeobox)
- ASL (argininosuccinate lyase)
- ATR (ATR checkpoint kinase)
- BAD (BCL2 associated agonist of cell death)
- CAD (carbamoyl-phosphate synthetase 2, aspartate transcarbamylase, and dihydroorotase)
- CAST (calpastatin)
- CLCF1 (cardiotrophin like cytokine factor 1)
- CLCN7 (Cl-/H+ antiporter 7)
- COL1A1 (collagen type I alpha 1 chain)
- COL2A1 (collagen type II alpha 1 chain)
- CRLF1 (cytokine receptor like factor 1)
- DARS2 (aspartyl-tRNA synthetase 2, mitochondrial)
- DCX (doublecortin)
- DMD (dystrophin)
- FGD4 (FYVE, RhoGEF and PH domain containing 4)
- FH (fumarate hydratase)
- GAA (alpha glucosidase)
- GALC (galactosylceramidase)
- GAN (gigaxonin)
- GCSH (glycine cleavage system protein H)
- GFAP (glial fibrillary acidic protein)
- GJC2 (gap junction protein gamma 2)
- GLB1 (galactosidase beta 1)
- GLDC (glycine decarboxylase)
- IGFBP3 (insulin like growth factor binding protein 3)
- IGHMBP2 (immunoglobulin mu DNA binding protein 2)
- KIN (Kin17 DNA and RNA binding protein)
- KLHL40 (kelch like family member 40)
- KY (kyphoscoliosis peptidase)
- MAGEL2 (MAGE family member L2)
- MECP2 (methyl-CpG binding protein 2)
- MEGF10 (multiple EGF like domains 10)
- MPZ (myelin protein zero)
- MTM1 (myotubularin 1)
- NALCN (sodium leak channel, non-selective)
- NF1 (neurofibromin 1)
- OCRL (OCRL inositol polyphosphate-5-phosphatase)
- PIP (prolactin induced protein)
- PLA2G6 (phospholipase A2 group VI)
- PMM2 (phosphomannomutase 2)
- PRX (periaxin)
- ROBO3 (roundabout guidance receptor 3)
- RYR1 (ryanodine receptor 1)
- RYR2 (ryanodine receptor 2)
- RYR3 (ryanodine receptor 3)
- SELENON (selenoprotein N)
- SH2B1 (SH2B adaptor protein 1)
- SH3TC2 (SH3 domain and tetratricopeptide repeats 2)
- SLC16A2 (solute carrier family 16 member 2)
- SLC35A3 (solute carrier family 35 member A3)
- SLC35A4 (solute carrier family 35 member A4)
- SLC9A6 (solute carrier family 9 member A6)
- SMARCA4 (SWI/SNF related BAF chromatin remodeling complex subunit ATPase 4)
- SMN1 (survival of motor neuron 1, telomeric)
- SMS (spermine synthase)
- ST3GAL5 (ST3 beta-galactoside alpha-2,3-sialyltransferase 5)
- STRAP (serine/threonine kinase receptor associated protein)
- SUCLA2 (succinate-CoA ligase ADP-forming subunit beta)
- TRPS1 (transcriptional repressor GATA binding 1)
- TSPAN2 (tetraspanin 2)
- UBA1 (ubiquitin like modifier activating enzyme 1)
- WDR45 (WD repeat domain 45)

Gene set: Infantile scoliosis
